# GO0014051 gamma aminobutyric acid secretion

Organism: Mus musculus
Source: miEAA, miRWalk GO mature

microRNAs (7):
mmu-miR-26a-5p, mmu-miR-190a-5p, mmu-miR-7b-5p, mmu-miR-24-3p, mmu-let-7b-5p, mmu-miR-181a-5p, mmu-miR-541-5p
